PMC9301135-DataSheet1.xlsx-up Genes After TF pertrubation-Unnamed 6
Homo sapiens, Enrichr library Rummagene signatures

Study: PMC9301135
Set type: gene sets mined from supplementary tables of open-access papers
Resource: https://rummagene.com/

Labelled up (175):
SGK1, INHBA, MMP3, HHIP, PSG3, F11R, GLIS3, IL1A, LACC1, TMEM51, MISP, TMEM45B, ERMP1, HSD3B1, TRIM29, RGS5, MYO10, LYPD1, PSG7, CEACAM5, LSR, LPL, GASK1B, CCL26, OTUD1,
EPCAM, LYPD6, CHRDL1, EFNA1, LONRF2, DHRS3, ENTPD3, EVA1C, FAM184B, RFESD, CEACAM3, TFEB, PSTPIP2, DAW1, SPINT1, PRND, DPP4, STAT4, RETREG1, PRSS1, MPZL2, ZG16B, LOXL1, CEACAM6, RASGRP1,
COL4A5, CHMP4C, LPAR2, CLIC5, MMP12, CYP24A1, MOXD1, KRT14, CXCL16, TMEM38A, MATN2, VGLL3, TSPAN13, ZNF385B, SLC4A4, TNFRSF11B, PSG8, LUM, ZNF365, HTR1D, SLIT2, DNER, MAOA, PRSS3P2, PSG6,
CXADR, HEY1, PRSS3, TEX2, PON3, HMCN1, CST6, RASSF2, SLC47A1, LIPG, PPL, IFI27, LYPD6B, TPD52L1, CEACAM21, GBP1, IFI27L2, CDS1, SLC47A2, ENOX1, CEACAM7, ARHGEF5, TNFAIP3, ENPP4, TMC5,
GSTM1, SLC27A2, KRT33A, IFI27L1, HKDC1, GDPD5, FAM174B, EDN2, DMKN, BMP5, PRSS16, JUP, DACT2, ZNF641, RGS4, OVOL2, GPR87, SLC44A1, RHOD, GBP2, ABCG2, AK5, WT1, PLLP, JAG2,
CLCN5, TNIK, TIMP4, MMP1, VLDLR, RNF182, NPPB, PSG1, GBP3, CEACAM4, PAPPA, SAMSN1, ITGA2, CDH1, ALDH1A3, RAB9B, GPR137C, TMEM139, HSPB8, MAL2, JCAD, NUP210, SLCO2A1, GSTM4, PTGES,
CACNA2D1, PSG9, CA2, ZDHHC9, SCG2, KLHL24, DOCK11, CEACAM1, FOXC1, TMEM40, DEPDC7, HSD3B2, PSG4, GSTM5, LAMC2, GRAMD1B, DUSP2, PRSS2, PTPN3, SLC12A8, EEF1A2, GSTM2, MARVELD2, MLLT11, RCAN2
